HSD11B1 (Homo sapiens): relations recorded in curated interaction databases

HSD11B1 interacts with ACSL4 (BioGRID) [PMID 33961781]; BRD1 (BioGRID) [PMID 31753913]; CD36 (BioGRID) [PMID 9555943]; CDC42SE2 (BioGRID) [PMID 26186194]; DAD1 (BioGRID) [PMID 26186194, 33961781]; DIPK1A (BioGRID) [PMID 26186194]; EGFR (BioGRID) [PMID 28065597]; GKAP1 (IntAct/BioGRID) [PMID 21988832]; GLB1L2 (BioGRID) [PMID 26186194]; HNF1A (BIND) [PMID 14988562]; HNF4A (BIND) [PMID 14988562]; INSR (BioGRID) [PMID 33961781]; MANEA (BioGRID) [PMID 26186194]; NHLRC3 (BioGRID) [PMID 26186194]; NPTX1 (IntAct/BioGRID) [PMID 28514442]; OS9 (BioGRID) [PMID 33961781]; RAB18 (BioGRID) [PMID 26186194]; SURF1 (BioGRID) [PMID 33961781]; TMBIM6 (IntAct/BioGRID) [PMID 26186194, 28514442]; TMX2 (BioGRID) [PMID 26186194]; TMX4 (IntAct/BioGRID) [PMID 26186194, 28514442, 33961781]; TOR1A (BioGRID) [PMID 26186194, 33961781]; UGT8 (IntAct/BioGRID) [PMID 26186194, 28514442, 33961781].